GO term: inner ear morphogenesis
Species: Rattus norvegicus
Database: Gene Ontology annotations
Description: The process in which the anatomical structures of the inner ear are generated and organized. The inner ear is the structure in vertebrates that contains the organs of balance and hearing. It consists of soft hollow sensory structures (the membranous labyrinth) containing fluid (endolymph) surrounded by fluid (perilymph) and encased in a bony cavity (the bony labyrinth). It consists of two chambers, the sacculus and utriculus, from which arise the cochlea and semicircular canals respectively.
Identifier: GO:0042472
Parent terms: is a embryonic morphogenesis; part of ear morphogenesis; part of inner ear development
Child terms with annotated genes: auditory receptor cell morphogenesis (29); otolith morphogenesis (6); semicircular canal morphogenesis (10); vestibular receptor cell morphogenesis (2); otic vesicle morphogenesis (9); cochlea morphogenesis (32)
Aspect: biological process
Evidence codes: IBA biological aspect of ancestor; IEA electronic annotation; ISO sequence orthology; ISS sequence or structural similarity; TAS traceable author statement

Genes annotated directly (15):
- Atp6v1b1 (ATPase H+ transporting V1 subunit B1): involved in, ISS; ISO
- Chd7 (chromodomain helicase DNA binding protein 7): acts upstream of or within, ISO | involved in, IBA; IEA; ISO
- Efna2 (ephrin A2): involved in, TAS PMID:10792438
- Eya1 (EYA transcriptional coactivator and phosphatase 1): acts upstream of or within, ISO | involved in, IBA
- Fzd3 (frizzled class receptor 3): acts upstream of or within, ISO | involved in, IEA
- Fzd6 (frizzled class receptor 6): acts upstream of or within, ISO | involved in, IEA
- Kcnq1 (potassium voltage-gated channel subfamily Q member 1): involved in, ISO
- LOC100360522 (ribosomal protein P1-like): involved in, IEA
- Neurog1 (neurogenin 1): acts upstream of or within, ISO | involved in, IEA; ISO
- Otx1 (orthodenticle homeobox 1): acts upstream of or within, ISO | involved in, IEA
- Pax2 (paired box 2): acts upstream of or within, ISO | involved in, ISO
- Rplp1 (ribosomal protein lateral stalk subunit P1): involved in, IEA
- Sobp (sine oculis binding protein homolog): acts upstream of or within, ISO | involved in, IBA
- Tfap2a (transcription factor AP-2 alpha): involved in, ISS; ISO
- Tifab (TIFA inhibitor): involved in, ISO

Genes annotated directly: acts upstream of or within, ISO (56):
- Abr (ABR activator of RhoGEF and GTPase)
- Aldh1a3 (aldehyde dehydrogenase 1 family, member A3)
- Atoh1 (atonal bHLH transcription factor 1)
- Atp2b2 (ATPase plasma membrane Ca2+ transporting 2)
- Bcr (BCR activator of RhoGEF and GTPase)
- Cdh23 (cadherin-related 23)
- Celsr1 (cadherin, EGF LAG seven-pass G-type receptor 1)
- Chrna9 (cholinergic receptor nicotinic alpha 9 subunit)
- Col11a1 (collagen type XI alpha 1 chain)
- Col2a1 (collagen type II alpha 1 chain)
- Dlx5 (distal-less homeobox 5)
- Dlx6 (distal-less homeobox 6)
- Fgf10 (fibroblast growth factor 10)
- Fgf8 (fibroblast growth factor 8)
- Fgf9 (fibroblast growth factor 9)
- Fgfr1 (Fibroblast growth factor receptor 1)
- Fgfr2 (fibroblast growth factor receptor 2)
- Foxg1 (forkhead box G1)
- Foxi1 (forkhead box I1)
- Frzb (frizzled-related protein)
- Gata2 (GATA binding protein 2)
- Gata3 (GATA binding protein 3)
- Gbx2 (gastrulation brain homeobox 2)
- Gfi1 (growth factor independent 1 transcriptional repressor)
- Hmx2 (H6 family homeobox 2)
- Hmx3 (H6 family homeobox 3)
- Hoxa1 (homeobox A1)
- Insig1 (insulin induced gene 1)
- Insig2 (insulin induced gene 2)
- Itga8 (integrin subunit alpha 8)
- Kcnq4 (potassium voltage-gated channel subfamily Q member 4)
- Mafb (MAF bZIP transcription factor B)
- Myo15a (myosin XVA)
- Myo6 (myosin VI)
- Myo7a (myosin VIIA)
- Nr4a3 (nuclear receptor subfamily 4, group A, member 3)
- Ntn1 (netrin 1)
- Otop1 (otopetrin 1)
- Otx2 (orthodenticle homeobox 2)
- Pou4f3 (POU class 4 homeobox 3)
- Prrx1 (paired related homeobox 1)
- Prrx2 (paired related homeobox 2)
- Ptprq (protein tyrosine phosphatase, receptor type, Q)
- Ror2 (receptor tyrosine kinase-like orphan receptor 2)
- Six1 (SIX homeobox 1)
- Six4 (SIX homeobox 4)
- Slitrk6 (SLIT and NTRK-like family, member 6)
- Sox2 (SRY-box transcription factor 2)
- Spry2 (sprouty RTK signaling antagonist 2)
- Tbx1 (T-box transcription factor 1)
- Tmie (transmembrane inner ear)
- Ush1c (USH1 protein network component harmonin)
- Ush1g (USH1 protein network component sans)
- Wnt1 (Wnt family member 1)
- Wnt3a (Wnt family member 3A)
- Wnt5a (Wnt family member 5A)

Genes annotated directly: involved in, IEA; ISO (4):
Atp8a2, Ephb2, Pax8, Tbx3

Shown not to apply (1):
- Atp6v1b1 : involved in, ISO

Further genes annotated to more specific terms (52):
Ankrd24, Bloc1s5, Clic5, Clrn1, Clrn2, Cthrc1, Dvl1, Dvl2, Dvl3, Fgf3, Fzd2, Gli2, Grhl3, Grxcr1, Grxcr2, Hesx1, Hpn, Lhfpl5, Lrig1, Lrig3, Mir96, Myo3a, Myo3b, Nectin1, Nectin3,
Nherf1, Pcdh15, Pdzd7, Pls1, Pou3f4, Ptk7, Rac1, Rest, Ripor2, Scrib, Slc44a4, Sod1, Sox9, Sparc, Strc, Tbx18, Tbx2, Tcap, Tecta, Tprn, Triobp, Tshr, Ttc39c, Vangl2, Wdpcp,
Whrn, Zeb1
